Organism: Homo sapiens
Source: Gene Ontology annotations
Aspect: biological process
Evidence codes: IEA electronic annotation; IEP expression pattern; ISS sequence or structural similarity

Genes annotated directly (5):
- OSR1 (odd-skipped related transcription factor 1): involved in, ISS; IEA
- PAX2 (paired box 2): involved in, IEP PMID:7856737
- PAX8 (paired box 8): involved in, IEP PMID:7856737
- WNT7B (Wnt family member 7B): involved in, ISS
- WT1 (WT1 transcription factor): involved in, IEP PMID:7856737

Further genes annotated to more specific terms (15):
- SLC22A6 (solute carrier family 22 member 6)
- PKD2 (polycystin 2, transient receptor potential cation channel)
- SLC22A1 (solute carrier family 22 member 1)
- NPHS2 (NPHS2 stomatin family member, podocin)
- ACAT1 (acetyl-CoA acetyltransferase 1)
- POU3F3 (POU class 3 homeobox 3)
- SOX8 (SRY-box transcription factor 8)
- AQP1 (aquaporin 1 (Colton blood group))
- HES1 (hes family bHLH transcription factor 1)
- LGR4 (leucine rich repeat containing G protein-coupled receptor 4)
- SOX9 (SRY-box transcription factor 9)
- PKD1 (polycystin 1, transient receptor potential channel interacting)
- UMOD (uromodulin)
- CALB1 (calbindin 1)
- HES5 (hes family bHLH transcription factor 5)

GO term: metanephric epithelium development
The process whose specific outcome is the progression of an epithelium in the metanephros over time, from its formation to the mature structure. An epithelium is a tissue that covers the internal or external surfaces of an anatomical structure.
Identifier: GO:0072207
Parent terms: is a kidney epithelium development; part of metanephros development
Child terms with annotated genes: metanephric tubule development (18); metanephric nephron epithelium development (19)
